Organism: Rattus norvegicus
Source: Alliance of Genome Resources disease annotations
Evidence codes: IEA electronic annotation

Associated genes (1):
- Map3k20 (mitogen-activated protein kinase kinase kinase 20): implicated via orthology, IEA based on Map3k20 (Mmu)

Further genes annotated to more specific terms (4):
Wnt10b, Tp63, Dlx5, Dlx6

Disease: split hand-foot malformation
A bone development disease characterized by malformation of the central rays of the autopod and presenting with syndactyly, median clefts of the hands and feet, and aplasia and/or hypoplasia of the phalanges, metacarpals, and metatarsals. Some patients also have mental retardation, ectodermal and craniofacial findings, and orofacial clefting.
Identifier: DOID:0090020
Synonyms: lobster-claw deformity; split hand/foot malformation; split-hand deformity; split hand foot deformity
Parent terms: is a bone development disease; is a Congenital Limb Deformities
Child terms with annotated genes: split hand-foot malformation 1 (2); split hand-foot malformation 4 (1); split hand-foot malformation 1 with sensorineural hearing loss (1); split hand-foot malformation 6 (1)
